Organism: Homo sapiens
Source: Harmonizome dataset TISSUES Text-mining Tissue Protein Expression Evidence Scores
Set type: tissue
Association: protein-tissue associations from automated text-mining of biomedical literature
Measurement: association by text-mining

Genes (146):
- BPIFA2 (BPI fold containing family A member 2)
- RAB27A (RAB27A, member RAS oncogene family)
- TAC1 (tachykinin precursor 1)
- MYRIP (myosin VIIA and Rab interacting protein)
- STX4 (syntaxin 4)
- STXBP3 (syntaxin binding protein 3)
- AQP5 (aquaporin 5)
- KCNMA1 (potassium calcium-activated channel subfamily M alpha 1)
- EXPH5 (exophilin 5)
- AKAP6 (A-kinase anchoring protein 6)
- TBC1D10A (TBC1 domain family member 10A)
- SYTL4 (synaptotagmin like 4)
- KCNN4 (potassium calcium-activated channel subfamily N member 4)
- RAB26 (RAB26, member RAS oncogene family)
- STX3 (syntaxin 3)
- AQP6 (aquaporin 6)
- VAMP3 (vesicle associated membrane protein 3)
- RAB27B (RAB27B, member RAS oncogene family)
- KCNMB4 (potassium calcium-activated channel subfamily M regulatory beta subunit 4)
- SCAMP2 (secretory carrier membrane protein 2)
- CLCN2 (chloride voltage-gated channel 2)
- CALM3 (calmodulin 3)
- CALM2 (calmodulin 2)
- CALM1 (calmodulin 1)
- DNAH8 (dynein axonemal heavy chain 8)
- SCAMP1 (secretory carrier membrane protein 1)
- VAMP4 (vesicle associated membrane protein 4)
- EXOC6 (exocyst complex component 6)
- SLC4A4 (solute carrier family 4 member 4)
- LRRC26 (leucine rich repeat containing 26)
- RAB3D (RAB3D, member RAS oncogene family)
- LMAN2 (lectin, mannose binding 2)
- AMY1B (amylase alpha 1B)
- AMY1C (amylase alpha 1C)
- AMY1A (amylase alpha 1A)
- NSF (N-ethylmaleimide sensitive factor, vesicle fusing ATPase)
- EXOC5 (exocyst complex component 5)
- P2RX7 (purinergic receptor P2X 7)
- DPAGT1 (dolichyl-phosphate N-acetylglucosaminephosphotransferase 1)
- RAB28 (RAB28, member RAS oncogene family)
- TACR1 (tachykinin receptor 1)
- AHCYL2 (adenosylhomocysteinase like 2)
- B4GALT3 (beta-1,4-galactosyltransferase 3)
- B4GALT2 (beta-1,4-galactosyltransferase 2)
- VAMP2 (vesicle associated membrane protein 2)
- KCNMB1 (potassium calcium-activated channel subfamily M regulatory beta subunit 1)
- EXOC7 (exocyst complex component 7)
- CCNI (cyclin I)
- KCNN1 (potassium calcium-activated channel subfamily N member 1)
- ARF1 (ARF GTPase 1)
- EXOC3 (exocyst complex component 3)
- STX6 (syntaxin 6)
- MADD (MAP kinase activating death domain)
- VAMP8 (vesicle associated membrane protein 8)
- STXBP2 (syntaxin binding protein 2)
- EXOC2 (exocyst complex component 2)
- CLDN10 (claudin 10)
- CDS2 (CDP-diacylglycerol synthase 2)
- CDCP1 (CUB domain containing protein 1)
- ITCH (itchy E3 ubiquitin protein ligase)
- CDC16 (cell division cycle 16)
- P2RY2 (purinergic receptor P2Y2)
- GDI2 (GDP dissociation inhibitor 2)
- ENPP3 (ectonucleotide pyrophosphatase/phosphodiesterase 3)
- GOLPH3 (golgi phosphoprotein 3)
- B4GALT1 (beta-1,4-galactosyltransferase 1)
- NAPA (NSF attachment protein alpha)
- VAMP1 (vesicle associated membrane protein 1)
- SEPTIN2 (septin 2)
- CLDN3 (claudin 3)
- CTNNA1 (catenin alpha 1)
- RAB1B (RAB1B, member RAS oncogene family)
- BORA (BORA aurora kinase A activator)
- MARCKS (myristoylated alanine rich protein kinase C substrate)
- TRPC7 (transient receptor potential cation channel subfamily C member 7)
- PDP1 (pyruvate dehydrogenase phosphatase catalytic subunit 1)
- RHOD (ras homolog family member D)
- LALBA (lactalbumin alpha)
- MGAM (maltase-glucoamylase)
- CLDN4 (claudin 4)
- STX2 (syntaxin 2)
- PDE1A (phosphodiesterase 1A)
- DNAJC5 (DnaJ heat shock protein family (Hsp40) member C5)
- CSN3 (casein kappa)
- CAMK4 (calcium/calmodulin dependent protein kinase IV)
- STXBP1 (syntaxin binding protein 1)
- SRC (SRC proto-oncogene, non-receptor tyrosine kinase)
- RCAN1 (regulator of calcineurin 1)
- ATP2B2 (ATPase plasma membrane Ca2+ transporting 2)
- MAPK14 (mitogen-activated protein kinase 14)
- ACP3 (acid phosphatase 3)
- NGDN (neuroguidin)
- ATP2B1 (ATPase plasma membrane Ca2+ transporting 1)
- PRKAR2B (protein kinase cAMP-dependent type II regulatory subunit beta)
- PPP6C (protein phosphatase 6 catalytic subunit)
- ENPP1 (ectonucleotide pyrophosphatase/phosphodiesterase 1)
- NT5E (5'-nucleotidase ecto)
- B4GALT5 (beta-1,4-galactosyltransferase 5)
- PPP5C (protein phosphatase 5 catalytic subunit)
- PPP3CC (protein phosphatase 3 catalytic subunit gamma)
- CAMKK2 (calcium/calmodulin dependent protein kinase kinase 2)
- PPP2CB (protein phosphatase 2 catalytic subunit beta)
- DMRTA1 (DMRT like family A1)
- LTA (lymphotoxin alpha)
- PPEF1 (protein phosphatase with EF-hand domain 1)
- FTL (ferritin light chain)
- PPP1CB (protein phosphatase 1 catalytic subunit beta)
- FTH1 (ferritin heavy chain 1)
- PPP3CB (protein phosphatase 3 catalytic subunit beta)
- GK (glycerol kinase)
- PPP1CC (protein phosphatase 1 catalytic subunit gamma)
- PAPSS1 (3'-phosphoadenosine 5'-phosphosulfate synthase 1)
- CLCN3 (Cl-/H+ antiporter 3)
- PPP3CA (protein phosphatase 3 catalytic subunit alpha)
- PLA2G1B (phospholipase A2 group IB)
- CTSH (cathepsin H)
- WEE1 (WEE1 G2 checkpoint kinase)
- ADCY8 (adenylate cyclase 8)
- PPP4C (protein phosphatase 4 catalytic subunit)
- CD151 (CD151 molecule (Raph blood group))
- RYR1 (ryanodine receptor 1)
- HOMER1 (homer scaffold protein 1)
- ADRA1D (adrenoceptor alpha 1D)
- RAB3A (RAB3A, member RAS oncogene family)
- PPP1CA (protein phosphatase 1 catalytic subunit alpha)
- ADCY6 (adenylate cyclase 6)
- P2RX4 (purinergic receptor P2X 4)
- PPP2CA (protein phosphatase 2 catalytic subunit alpha)
- ENPP2 (ectonucleotide pyrophosphatase/phosphodiesterase 2)
- MYLK (myosin light chain kinase)
- ARF6 (ARF GTPase 6)
- EEA1 (early endosome antigen 1)
- CA2 (carbonic anhydrase 2)
- PANX1 (pannexin 1)
- MYO5A (myosin VA)
- KCNJ2 (potassium inwardly rectifying channel subfamily J member 2)
- CTSD (cathepsin D)
- CACNA1S (calcium voltage-gated channel subunit alpha1 S)
- ATP7A (ATPase copper transporting alpha)
- RAP2B (RAP2B, member of RAS oncogene family)
- SAR1A (secretion associated Ras related GTPase 1A)
- ARF3 (ARF GTPase 3)
- CDIPT (CDP-diacylglycerol--inositol 3-phosphatidyltransferase)
- P2RX1 (purinergic receptor P2X 1)
- CHKA (choline kinase alpha)
- P2RX2 (purinergic receptor P2X 2)

Gene set: parotid acinar cell
